Organism: Rattus norvegicus
Source: Gene Ontology annotations
Aspect: cellular component
Evidence codes: ISO sequence orthology

Genes annotated directly (2):
- Eif1 (eukaryotic translation initiation factor 1): part of, ISO
- Eif1ax (eukaryotic translation initiation factor 1A, X-linked): part of, ISO

GO term: multi-eIF complex
A multifactor complex composed of multiple translation initiation factors and the initiatior tRNAiMet, which is ready to bind to the small (40S) ribosome to form the 43S preinitiation complex. In S. cerevisiae, this complex is composed of eIF1, eIF2, eIF3, and eIF5.
Identifier: GO:0043614
Synonyms: multifactor translation initiation factor (eIF) complex
Parent terms: is a ribonucleoprotein complex; part of cytoplasm
